Nigella sativa: curated Gene Ontology annotations
Source: UniProt-GOA
Evidence codes: IDA direct assay; ISS sequence or structural similarity

defense response to Gram-negative bacterium (biological process, GO:0050829)
- C0HJI0 (Thionin NsW2): NOT involved in, IDA in interaction with taxon 562
- P86973 (Defensin D2): involved in, IDA PMID:21144761
- P86972 (Defensin D1): involved in, IDA PMID:21144761
- C0HJH9 (Thionin NsW1): NOT involved in, IDA in interaction with taxon 562

defense response to Gram-positive bacterium (biological process, GO:0050830)
- C0HJI0: involved in, IDA in interaction with taxon 1423; involved in, IDA in interaction with taxon 1280
- P86973: involved in, IDA PMID:21144761
- P86972: involved in, IDA PMID:21144761
- C0HJH9: involved in, IDA in interaction with taxon 1280; involved in, IDA in interaction with taxon 1423

defense response to fungus (biological process, GO:0050832)
- C0HJI0: involved in, IDA in interaction with taxon 5476
- P86973: involved in, IDA PMID:21144761
- P86972: involved in, IDA PMID:21144761
- C0HJH9: involved in, IDA in interaction with taxon 5476

killing of cells of another organism (biological process, GO:0031640)
- P86973: involved in, IDA PMID:21144761
- P86972: involved in, IDA PMID:21144761

symbiont-mediated cytolysis of host cell (biological process, GO:0001897)
- C0HJI0: involved in, IDA in interaction with taxon 1423; involved in, IDA in interaction with taxon 1280; involved in, IDA in interaction with taxon 5476
- C0HJH9: involved in, IDA in interaction with taxon 1280; involved in, IDA in interaction with taxon 1423; involved in, IDA in interaction with taxon 5476

extracellular region (cellular component, GO:0005576)
- C0HM23 (Defensin D4): located in, ISS
- P86973: located in, ISS
- P86972: located in, ISS
